# DUXA (double homeobox A)

Organism: Homo sapiens
Source: ChEA3 tissue library, other lower GI
Content: genes co-expressed with the factor in samples of this tissue

Co-expressed genes (300):
RP11-200A13.2, SLC22A20P, RBMX2P5, RP11-157D18.2, AC104306.1, AC012493.1, TRBV23-1, RP13-824C8.2, RP11-791G16.4, FANCD2P2, CTC-559E9.12, OR7E148P, RP11-697E2.7, RP11-320P11.1, HMGN2P11, AC087650.1, RP11-831F12.3, RPL19P18, AMD1P1, RPL29P14, RP3-407E4.4, HMGA1P3, RP11-793I11.1, OR4N3P, AE000661.36,
AP000619.5, AC003682.17, RP11-321A17.3, MRPS31P2, SHROOM4, EEF1GP7, TATDN2P1, RPL4P2, MAGEB17, HMGB1P45, ATP1B1P1, AC003989.4, RP11-462B18.1, CCNL2P1, DDX55P1, CNTNAP3P2, OR7E28P, AL356289.1, RPL21P6, AC012066.1, OR7E37P, EIF4HP2, PLA2G3, CLECL1, RP11-326L17.1,
RP4-570O12.2, RPL21P44, PRAMENP, CCER2, TEX11, RP11-56M3.1, CHRNA9, TTLL10, POM121L8P, RP11-89K10.2, RP11-18M17.1, RP11-397E7.4, CYP27B1, G6PC2, AC007318.5, CAP2P1, DRC5, KRT8P23, SERPINB10, AP000721.4, RP11-178C3.1, CTC-260E6.2, FTH1P23, P2RX2, AKR1C4,
RP11-340E6.1, RP11-179A10.2, CTD-3006G17.2, RNF103-CHMP3, RP13-228J13.8, DLEU7, AC068657.2, RP11-1084A12.1, KRT18P18, RP11-436H11.1, RP11-680G24.4, RP11-257K9.8, CHCHD4P4, CR392000.1, YWHAQP5, AP000322.53, CH507-396I9.3, RPL6P30, ANKRD20A9P, RP11-247I13.3, AC008753.3, CCDC178, OMG, MYOG, TRIM60P14,
PNLDC1, ZMYND12, ANKRD20A18P, IGLV5-52, FGF17, MRGPRX3, RP4-718P11.1, CORT, RPL29P2, AC026248.1, MYH7B, RPS4XP4, VWA5B2, RPL10P5, RP11-561O4.1, TMEM31, ARHGAP42P4, PGM5P4, RPSAP76, MTND5P26, KLF4P1, MATK, FANCA, RP11-281O15.7, DNAAF3,
CTD-2054N24.1, SLC26A5, ABC13-47656900H15.1, GAPDHP23, POLD1, RP11-206P5.1, RPL23AP58, NANOS3, SPDYE20P, SLC24A5, FOXD4, RP11-1275J23.3, RAG2, DNAH3, LRCOL1, IGLL1, FRMPD2, DEUP1, WBP11P1, PCDHA5, IL12B, PMCH, RP11-333E13.4, IZUMO1, AC005682.6,
CIMIP2C, KRT8P45, AC073551.1, RFLNB, CTD-2583A14.11, PRSS33, RP11-493E3.1, TEKT3, FOXN4, SHISA8, RP11-467H10.1, GNAS, RPL19P13, RAB4B, RP4-725G10.4, CFAP46, RP11-1H15.1, KCNH3, RP1, MAPK15, LIG1, RPL6P12, TUBB8P7, ANKRD34B, ASB18,
RP11-369G6.2, DCC, METTL23, UBE2V1P2, AC002310.13, HLA-W, BDH2P1, CTB-70D19.1, ELFN2, GUCY2F, RP11-259P15.1, AC007041.2, DBF4B, RP11-216N14.7, HNRNPA1L3, CTB-95D12.1, DNAI1, SFT2D3, FAAHP1, VWA3B, PTGIR, RP1-199J3.5, ZBTB35, CD164L2, POGLUT2P1,
RPS3AP34, C2CD4D, RP11-492M23.2, INHA, NUDT17, RP1-76C18.1, PCDHB11, CYP4F62P, MAS1, LRP2BP, RP11-34P1.1, LHFPL7, RP1-99E18.2, LRMDA, RPL18P11, C10orf67, GRK7, RP11-295P9.2, RP11-486A14.1, RBMS1P1, AC006978.6, LDLRAD1, ZNF579, CCDC74A, RHPN1,
PPP2R3B, LAMB4, TMEM88, TNFRSF9, RP11-175B9.2, GAGE1, SNIP1, C9orf43, DEPDC4, C6orf52, RP3-378P9.2, CRB2, FAM197Y7, SNX31, SRARP, RP11-209M4.1, DNAH2, RP11-248E9.7, SYT5, FBXO40, GS1-124K5.9, LDHC, TIPE1, CTD-2013N17.1, FFAR1,
CACNG6, KCNH6, GOLGA8Q, MLKL, SEC14L4, MT3, KCNRG, CFAP119, TOP3BP1, LRRC46, MUC20P1, SP9, SULT2B1, KIF19, IL23A, HMGB1P39, RPSAP9, DNAI2, SPAG17, ANKFN1, GAS2L2, CFAP96, XG, AC073900.4, STRIP2,
GALR1, RPS3AP6, CDCA5, CCDC13, SPATA12, RPL5P25, MAGEB10, HEY2, RP11-819M15.2, ARRDC1, ZDHHC24, OR7E29P, RP13-258O15.1, PRICKLE3, CHTF18, URAHP, CFAP74, TTF2, MAK, LIPC, IKBKGP1, CFAP65, ARMC3, RP11-175P13.3, FNDC11
